microRNA set: PI3K-Akt Signaling Pathway
Species: Homo sapiens
Database: miEAA, miRPathDB WikiPathways mature

microRNAs (150):
- hsa-miR-30a-5p
- hsa-miR-199a-3p
- hsa-miR-1255b-5p
- hsa-miR-23a-3p
- hsa-miR-148a-3p
- hsa-miR-1537-3p
- hsa-miR-4641
- hsa-miR-376c-3p
- hsa-miR-21-5p
- hsa-miR-214-3p
- hsa-miR-892b
- hsa-miR-503-5p
- hsa-miR-630
- hsa-miR-2392
- hsa-miR-497-5p
- hsa-miR-550a-3p
- hsa-miR-7705
- hsa-miR-124-3p
- hsa-let-7a-5p
- hsa-miR-185-5p
- hsa-miR-3619-3p
- hsa-miR-6722-3p
- hsa-miR-542-3p
- hsa-miR-29b-3p
- hsa-miR-3919
- hsa-miR-518c-5p
- hsa-miR-4643
- hsa-miR-193a-3p
- hsa-miR-200c-3p
- hsa-miR-6069
- hsa-miR-195-5p
- hsa-miR-4720-3p
- hsa-miR-515-3p
- hsa-miR-3134
- hsa-miR-3191-5p
- hsa-miR-6824-3p
- hsa-miR-184
- hsa-miR-1284
- hsa-miR-224-5p
- hsa-miR-16-5p
- hsa-miR-585-3p
- hsa-miR-424-5p
- hsa-miR-205-5p
- hsa-miR-125b-5p
- hsa-miR-203a-3p
- hsa-miR-451a
- hsa-miR-4310
- hsa-miR-29c-3p
- hsa-miR-6764-3p
- hsa-miR-181a-5p
- hsa-miR-7157-5p
- hsa-miR-17-5p
- hsa-miR-3138
- hsa-miR-22-3p
- hsa-miR-365a-3p
- hsa-miR-518c-3p
- hsa-miR-19a-3p
- hsa-miR-6074
- hsa-miR-6808-3p
- hsa-let-7g-5p
- hsa-miR-16-1-3p
- hsa-let-7a-3p
- hsa-miR-5003-5p
- hsa-miR-1179
- hsa-miR-106a-5p
- hsa-miR-4263
- hsa-miR-206
- hsa-miR-144-5p
- hsa-miR-15b-5p
- hsa-miR-576-5p
- hsa-miR-96-5p
- hsa-miR-34c-5p
- hsa-miR-4719
- hsa-miR-95-3p
- hsa-miR-138-5p
- hsa-miR-1909-3p
- hsa-miR-339-3p
- hsa-miR-1199-3p
- hsa-miR-15a-5p
- hsa-miR-6838-5p
- hsa-miR-3605-5p
- hsa-miR-4521
- hsa-miR-196b-3p
- hsa-miR-7112-3p
- hsa-miR-3675-5p
- hsa-miR-26a-5p
- hsa-miR-34b-3p
- hsa-miR-200a-3p
- hsa-let-7f-2-3p
- hsa-miR-4789-5p
- hsa-miR-34a-5p
- hsa-miR-140-5p
- hsa-miR-452-5p
- hsa-miR-222-5p
- hsa-miR-494-3p
- hsa-miR-153-3p
- hsa-miR-29a-3p
- hsa-miR-144-3p
- hsa-miR-200b-3p
- hsa-miR-1255a
- hsa-miR-218-5p
- hsa-miR-708-3p
- hsa-miR-146a-5p
- hsa-miR-718
- hsa-miR-425-5p
- hsa-miR-487b-3p
- hsa-miR-5572
- hsa-miR-7-1-3p
- hsa-miR-107
- hsa-miR-34b-5p
- hsa-miR-145-5p
- hsa-miR-1-5p
- hsa-miR-126-3p
- hsa-miR-125b-1-3p
- hsa-miR-433-3p
- hsa-miR-223-3p
- hsa-miR-198
- hsa-miR-708-5p
- hsa-miR-101-3p
- hsa-miR-3193
- hsa-miR-105-5p
- hsa-miR-133b
- hsa-miR-203a-5p
- hsa-miR-378a-3p
- hsa-miR-125a-5p
- hsa-miR-519e-3p
- hsa-miR-143-3p
- hsa-miR-98-5p
- hsa-miR-135a-5p
- hsa-miR-133a-3p
- hsa-miR-27a-3p
- hsa-miR-3169
- hsa-miR-582-5p
- hsa-miR-146b-5p
- hsa-miR-34a-3p
- hsa-miR-448
- hsa-miR-155-5p
- hsa-miR-196b-5p
- hsa-miR-141-3p
- hsa-miR-5682
- hsa-miR-487a-3p
- hsa-miR-296-5p
- hsa-miR-182-5p
- hsa-miR-152-3p
- hsa-miR-139-5p
- hsa-miR-7-5p
- hsa-miR-429
- hsa-let-7c-5p
- hsa-miR-449a
- hsa-miR-2861
